monoatomic ion transport
Canis lupus familiaris, Gene Ontology annotations

The directed movement of a monoatomic ion into, out of or within a cell, or between cells, by means of some agent such as a transporter or pore. Monatomic ions (also called simple ions) are ions consisting of exactly one atom.

Identifier: GO:0006811
Parent terms: is a transport
Child terms with annotated genes: monoatomic cation transport (699); monoatomic anion transport (127); monoatomic ion transmembrane transport (749)
Aspect: biological process
Further genes annotated only to more specific terms: 622
Evidence codes: IEA electronic annotation

Genes annotated directly: involved in, IEA (199):
A0A8I3NFJ8, A0A8I3P4I4, A0A8I3PYI8, CACNA1A, CACNA1B, CACNA1C, CACNA1D, CACNA1E, CACNA1F, CACNA1G, CACNA1H, CACNA1I, CACNA1S, CATSPER1, CATSPER2, CATSPER3, CATSPER4, CFTR, CHRNA1, CHRNA10, CHRNA2, CHRNA3, CHRNA4, CHRNA5, CHRNA6,
CHRNA7, CHRNA9, CHRNB1, CHRNB2, CHRNB3, CHRNB4, CHRND, CHRNE, CHRNG, CNGA1, CNGA2, CNGA3, CNGA4, CNGB1, CNGB3, FXYD1, FXYD2, GABRA1, GABRA2, GABRA3, GABRA4, GABRA5, GABRA6, GABRB1, GABRB2,
GABRB3, GABRD, GABRE, GABRG1, GABRG2, GABRG3, GABRP, GABRQ, GABRR2, GLRA1, GLRA2, GLRA3, GLRA4, GLRB, GRIA1, GRIA2, GRIA3, GRIA4, GRID1, GRID2, GRIK1, GRIK2, GRIK3, GRIK4, GRIK5,
GRIN1, GRIN2A, GRIN2B, GRIN2C, GRIN2D, GRIN3A, GRIN3B, HCN1, HCN2, HCN3, HCN4, HTR3A, HTR3B, HTR3C, HTR3E, HVCN1, ITPR1, ITPR2, ITPR3, KCNA1, KCNA10, KCNA2, KCNA3, KCNA4, KCNA5,
KCNA6, KCNA7, KCNB1, KCNB2, KCNC1, KCNC2, KCNC3, KCNC4, KCND1, KCND2, KCND3, KCNE2, KCNE3, KCNE5, KCNF1, KCNG1, KCNG3, KCNG4, KCNH1, KCNH2, KCNH3, KCNH4, KCNH5, KCNH6, KCNH7,
KCNH8, KCNMA1, KCNQ1, KCNQ2, KCNQ3, KCNQ4, KCNQ5, KCNS1, KCNS2, KCNS3, KCNU1, KCNV1, KCNV2, LOC478649, LOC488101, LOC606856, NALCN, P2RX1, P2RX2, P2RX3, P2RX4, P2RX5, P2RX6, P2RX7, RYR1,
RYR2, RYR3, SCN10A, SCN11A, SCN1A, SCN2A, SCN3A, SCN4A, SCN5A, SCN7A, SCN8A, SCN9A, SFXN1, SFXN2, SFXN3, SFXN4, SFXN5, SLC12A1, SLC12A2, SLC12A3, SLC12A4, SLC12A5, SLC12A6, SLC12A7, SLC12A8,
SLC12A9, SLC4A10, SLC4A5, SLC9C1, TMEM266, TPC3, TPCN1, TPCN2, TRPA1, TRPC4, TRPC5, TRPM1, TRPM2, TRPM3, TRPM4, TRPM5, TRPV1, TRPV2, TRPV3, TRPV4, TRPV5, TRPV6, WNK1, ZACN
